Organism: Homo sapiens
Source: ChEA3 tissue library, liver
Content: genes co-expressed with the factor in samples of this tissue

Co-expressed genes (300):
IGF2BP1, TRIM71, ARID3A, DNMT3B, MYH10, DUSP9, LLGL1, APLP2, TYRO3, BRSK1, PI4KAP2, GATA5, IGSF3, ALPK3, CDKN1C, DAGLA, BMF, TMEFF1, PLPPR3, THOC5, NR6A1, VANGL2, NLRP2, DDB1, ATXN7L3,
SALL4, ACLY, ARID3B, SKP2, STX3, LAMA1, ZNF730, IGF2BP2, LIG3, SLC36A1, SELENOV, IHH, TRIM6, CTSV, SREBF2, CLDN6, LMTK3, VAT1, ST8SIA2, NAALAD2, TUB, RNF224, CKB, SMIM10L2A, HNRNPA0,
CACHD1, CRACD, CCNJ, ZNF516, GPC3, MDFI, SPRING1, ATP7B, CLDN19, IGDCC4, FIGNL2, APBB1, ZNF711, XKRX, ROBO2, SLC7A6, TUBB2B, PTPN5, ZFP42, IWS1, BNIP3P17, PITX2, GBF1, MEX3C, GRIP1,
PTPN13, ATP5MF-PTCD1, GAL3ST3, PLEKHA8, CCKBR, ZNF607, USP22, LRRC1, CABLES2, LRP2, STK35, FRAS1, CTD-2224J9.8, SLC7A7, CPSF4, AP3D1, AFP, GGA2, ABCC10, PLCXD1, GFPT1, LHFPL2, CCDC183, CASKIN1, NEU1,
INPP5F, RCC2P6, EDARADD, TM9SF4, PLXNC1, DVL2, CDH2, CIB2, FZD5, MARCKS, CTNNB1, ZNF614, PACSIN2, NFYA, BRPF3, LL0XNC01-131B10.2, CMTM4, DSP, TLN2, KDM5B, PLAGL2, MEGF8, CREB3L2, KHNYN, APELA,
KDM5C, FAM220CP, SLC7A3, ANKS1A, SYT6, SPINDOC, OR4E1, EPHB4, KHSRP, RP11-366M4.14, CRIPTOP7, CARM1, USP11, DLGAP3, ZBED4, DCAF7, AGPAT4, SYTL5, SACK1F, ZNF826P, ABCA7, HMGCR, EXOC7, EDA, BIN1,
KDM3B, PRMT2IP, USP51, COL26A1, MAZ, SLN, FBN3, FOXP4, GSN, CCNE1, LIN28B, ZBTB40, CTPS2, NT5DC2, CRKL, PCDHA10, MEX3D, RBM15B, ITM2C, SEPTIN8, RAB3D, ADD1, RPRM, CASK, ARHGEF18,
PIK3R2, SALL2, DGKK, TRIM17, NSD2, ADGRD1, TRIM24, RP11-328P23.2, TFCP2L1, SLC34A3, DIPK1B, LRTM2, MYO9A, PLEKHG6, MARS1, PKDCC, ESRP1, FNBP1L, GUCY2D, NSUN7, AMOT, SPAG5, PAPSS1, EXTL3, CUL7,
NRAS, RP11-1348G14.6, RHOBTB2, TCAF1P1, SBK1, FMOD, YTHDF1, P2RY6, PLCD1, MID1IP1, PRR5, VRTN, MFGE8, BCAM, GTF3C1, ALDH18A1, COL4A6, KIF26B, HTR1E, LIN28A, S100A14, APOA4, HERC2, SCML2, RAVER2,
SERPINH1, TPM3P9, SMARCA4, RAB11FIP3, CADM4, HNRNPL, MAGED2, GOLGA3, CASTOR2, LRRC41, TET1, LAMC1, MACROH2A2, RALGAPB, SLC22A23, CDX2, SART3, SCAF8, MAP2K2, PGAP6, SUCO, GTPBP1, MYO3A, LSS, IGF2R,
PBX2, PSPC1, ADAMTS19, ZNF518B, PRIMA1, TNPO2, FSHR, BCORL1, RP5-1187M17.10, HEPH, ZNF702P, SLC2A3, ZNF813, ACAP3, LAMB1, HOOK3, PCDHA14, ZMYM3, TSPYL3, REEP1, N4BP2, U2AF2, TRIM28, TMEM88, DMRTC1B,
KPNA3, ASH2L, CALM3, SPSB4, PRR14L, NFRKB, SLC3A2, P3H2, SLC2A7, H2AX, AC104131.1, LRP4, XPO5, PCDHA2, BEX1, PYGB, SPECC1, KMT5A, EIF3C, KIF1C, CPSF1, SRC, SNX8, EFNB2, SPMIP5

Transcription factor: HIC2 (HIC ZBTB transcriptional repressor 2)
